# leukemia

Organism: Homo sapiens
Source: DISEASES (Jensen lab), knowledge channel; confidence from 1 to 5

A cancer that affects the blood or bone marrow characterized by an abnormal proliferation of blood cells.

Genes annotated directly: confidence 5, MedlinePlus (20):
- ABCA3 (ATP binding cassette subfamily A member 3)
- CBFB (core-binding factor subunit beta)
- AARS1 (alanyl-tRNA synthetase 1)
- NPM1 (nucleophosmin 1)
- STAT5B (signal transducer and activator of transcription 5B)
- RARA (retinoic acid receptor alpha)
- ABL1 (ABL proto-oncogene 1, non-receptor tyrosine kinase)
- NUMA1 (nuclear mitotic apparatus protein 1)
- AANAT (aralkylamine N-acetyltransferase)
- KIT (KIT proto-oncogene, receptor tyrosine kinase)
- PML (PML nuclear body scaffold)
- ZBTB16 (zinc finger and BTB domain containing 16)
- BCR (BCR activator of RhoGEF and GTPase)
- RUNX1T1 (RUNX1 partner transcriptional co-repressor 1)
- NRAS (NRAS proto-oncogene, GTPase)
- KRAS (KRas proto-oncogene, GTPase)
- RUNX1 (RUNX family transcription factor 1)
- FLT3 (fms related receptor tyrosine kinase 3)
- MYH11 (myosin heavy chain 11)
- ABCB7 (ATP binding cassette subfamily B member 7)

Further genes annotated to more specific terms (2):
- TET2 (tet methylcytosine dioxygenase 2)
- JAK2 (Janus kinase 2)

Identifier: DOID:1240
Synonyms: leucocythaemia; leucocythaemias; leucocythemia; leucocythemias; leukemias
Parent terms: is a hematologic cancer; is a Neoplasms by Histologic Type
Child terms with annotated genes: myeloid leukemia (20); polycythemia vera (2)
